negative regulation of microtubule depolymerization (GO:0007026)
Drosophila melanogaster, FlyEnrichr library GO Biological Process 2018

Set type: genes annotated to a Gene Ontology biological process

Genes (10):
tacc, Vhl, dar1, Apc, Apc2, shot, alpha-Spec, Patronin, Cep135, beta-Spec
